interleukin-5 receptor binding
Sus scrofa, Gene Ontology annotations

Binding to an interleukin-5 receptor.

Identifier: GO:0005137
Parent terms: is a cytokine receptor binding; is a growth factor receptor binding
Aspect: molecular function
Evidence codes: IEA electronic annotation

Genes annotated directly (1):
- IL5 (interleukin 5): enables, IEA
